Organism: Macaca mulatta
Source: Gene Ontology annotations
Aspect: biological process
Evidence codes: IBA biological aspect of ancestor; IEA electronic annotation

Genes annotated directly (1):
- CD46 (CD46 molecule): involved in, IBA; IEA

Genes annotated directly: involved in, IBA (5):
CR1, C4BPA, CD8A, CR1L, CR2

Genes annotated directly: involved in, IEA (4):
BTN3A3 JAG1 MYO1G NXPE3

Further genes annotated to more specific terms (9):
- AIRE (autoimmune regulator)
- CTSC (cathepsin C)
- CTSH (cathepsin H)
- EMP2 (epithelial membrane protein 2)
- PRF1 (perforin 1)
- SNAP23 (synaptosome associated protein 23)
- STX11 (syntaxin 11)
- STXBP2 (syntaxin binding protein 2)
- VAMP8 (vesicle associated membrane protein 8)

GO term: T cell mediated immunity
Any process involved in the carrying out of an immune response by a T cell.
Identifier: GO:0002456
Synonyms: T lymphocyte mediated immunity; T-cell mediated immunity; T-lymphocyte mediated immunity
Parent terms: is a lymphocyte mediated immunity; is a adaptive immune response based on somatic recombination of immune receptors built from immunoglobulin superfamily domains
Child terms with annotated genes: T cell mediated cytotoxicity (8); peripheral T cell tolerance induction (1)
